# Sarcoma_Mason04_549genes

Organism: Homo sapiens
Source: GeneSigDB
Tissue: Sarcoma
Study organism: Human
Platform: affy_U133A
Source paper: PMID 15489886, TableS1b1

Supplemental Table1. Gene expression changes in R6 as compared to V6; with fold decrease

Genes (464):
SDC2, PIGN, NUSAP1, NUP155, RFC5, CDH6, ID1, AUTS2, TNFAIP8, KISS1, SERPINH1, TLE4, APBA2, DCLRE1C, TRIP13, KLF4, DUT, RASSF2, CSRP2, DZIP3, LMNB1, WFDC1, HMMR, ATP2B4, SLC38A2,
NR1D2, NR2F1, IL1R1, ASF1B, NMI, SELENOP, GUSB, KCNK2, SOX11, DKK1, CENPA, HHEX, PLPP3, CCN2, SPC25, COL1A1, LIN7A, RERE, SIX1, ZNF22, ID4, BRCA2, FGL2, CREB3L1, SPARC,
WDHD1, SGCD, FH, FOSL1, NASP, RFC4, GSTM4, ABHD3, RASA4, MOXD1, XRCC4, DCK, PRIM1, NPR3, GTSE1, CDC25C, POLQ, TRA2A, LMNA, BARD1, FANCL, CDK10, TK1, MATN3, CDKN1B,
KIF20A, EDNRA, CHAF1A, CDCA3, ALDH2, CKAP2, OSGEPL1, PLK1, NR5A2, MRE11, FANCA, ITGA4, EWSR1, RAB27A, CCNB1, C1S, FLNC, ALCAM, AKR1C1, FLNA, TPX2, CDC25B, NDN, COL3A1, STMN1,
MDK, TRIM34, SLC4A4, SERPING1, C1R, P3H2, MFAP4, KLF2, LOXL1, PDGFRB, RBM12, HACD1, AXL, DUSP10, ITPR3, KDELR2, TPM1, TTK, ODZ3, PDCD1LG2, FARP1, COL7A1, SALL1, PLSCR1, PHGDH,
RAD51, RAB23, GCAT, CRIM1, TTF2, DGKI, KIT, KIF23, BUB1B, PRRX1, TCF3, PTN, CHL1, ELF4, SGCE, ABCC3, DDAH2, PAWR, PXMP2, MYLK, MET, TCIRG1, SNAP25, RNASEH2A, EDIL3,
CRYAB, CTSC, BTG3, GLUL, G6PD, ADGRA2, HDAC5, FZD7, IGF1R, MACROH2A2, BRCA1, TOPBP1, COMMD4, COL16A1, SKP2, MCM7, RAD54B, PTTG2, CNN1, LTBP1, DCN, SV2A, HSPB1, TNC, LRRN3,
NNT, NRAS, HELLS, CSE1L, LMOD1, APOBEC3B, KIF11, FOXM1, ATAD2, CRLF1, NSD2, GLI2, KIF2C, SYNE1, BUB1, ATP9A, GMNN, IFITM1, IL11RA, FKBP11, SEMA3A, BIRC5, GAS6, TREX2, TMPO,
SCARA3, NEK2, GNRH1, TGFB1I1, JADE1, XIST, VAMP5, SLC7A11, MSH6, QKI, PCNA, CCNE2, TCEA2, FZD2, SERPINE1, USP13, LMO7, TEK, CASP8AP2, SOCS2, MATN2, H2AZ2, HMGN2, GADD45B, CDT1,
RPS6KA2, PRPS1, COL5A1, WEE1, USP1, CDC6, HSD17B2, COL4A2, CDH11, EFEMP1, BTN3A3, GBP1, LIG1, COL18A1, ACAA2, MAN1C1, TRIM5, IL15, COL1A2, GRSF1, AK5, TUBGCP3, CDKN3, MELK, SLC1A4,
MCM2, EXOSC8, TAGLN, FBXO5, SDCCAG8, ZNF395, MPHOSPH9, FANCG, NNMT, ID3, ARHGAP19, ID2, EPS8, ASPM, ZWINT, GPSM2, POLE2, EHD2, MCAM, ELN, FST, POLD3, ZNF532, DEK, ANKRD28,
ARG2, TCF21, DHFR, ACTG2, EZH2, CDC14B, ZDHHC13, SYNGR1, LBH, KIF4A, NEDD9, RBMX, SETMAR, UBE2C, NUCB2, NETO2, TACC3, IGFBP3, SEC24D, BST1, FBN2, SEPTIN6, CDH2, E2F1, LBR,
DNMT1, BDNF, PLCB4, PTGS1, KNTC1, ATP10D, MSH2, FEN1, DSP, COL14A1, GPR161, EDNRB, CKS1B, NR4A2, U2AF1, PDGFRL, MYBL2, KCNMA1, COL15A1, ATP10A, OXCT1, ITGB3BP, LTBP4, MCM6, TBX2,
MMD, CDC25A, DEPDC1, GREM1, NUP62, TOP2A, SPAG5, ADAMTS1, PRDX6, FBN1, COL4A1, HNRNPDL, MYH10, RPL39L, RUFY2, ADARB1, HMGB1, ZFP36L2, KIF14, SLC23A2, NQO1, POLA2, HGF, ARHGEF10, CCNB2,
SHCBP1, RBL1, LUM, EFS, MEIS1, TCF4, TGFB1, FGFR1, HMGB2, RECK, SCG2, PTGER2, MCM5, DONSON, IMPA2, CENPE, FLOT1, RACGAP1, AMIGO2, ARHGAP11A, CHEK1, SFPQ, TES, RPA3, ALDH3B1,
MYBL1, LOX, RAPGEF2, ENPP2, GYG2, ATP2A2, CYBRD1, MAGED4, SNX7, PLCB1, MCM3, RFC3, CALD1, ACTA2, PRKAR2B, CDC7, NQO2, TYMS, FSTL3, LCAT, ADAMTS5, EFEMP2, BCCIP, CUEDC1, DLEU2,
CCN1, CDC20, CLU, AMOTL2, SYNJ2, FGF7, IDH2, PLK4, PDGFRA, SLC39A8, PTTG1, EPB41L2, RRM1, ARID5B, CASP1, B4GALT4, NUDT1, DPYSL3, FGF1, ALMS1, NEXN, STAG1, MCM10, DOCK10, TRAF5,
TIMELESS, MRPL23, AURKB, PSIP1, COL5A2, TNFSF4, MCM4, SOX4, PLXND1, FBLN1, PRRX2, KIF13A, ILF3, CCNA2, CDKN2C, MAD2L1, RRM2, CDKN1C, TRO, ZFPM2, PRC1, RECQL4, CXCL12, NADSYN1, NUP107,
PIR, NUP37, HMGB3, CDCA8, PDGFD, BRIP1, PBX1, DNAJC9, H2AX, EPAS1, CENPF, DDX11, SDC3, RELN
